# SCP2

Organism: Homo sapiens
Source: miEAA, NPInter mature

microRNAs (50):
- hsa-miR-501-3p
- hsa-miR-411-3p
- hsa-miR-148a-3p
- hsa-miR-1248
- hsa-miR-1202
- hsa-miR-3168
- hsa-miR-579-3p
- hsa-miR-3177-3p
- hsa-miR-302a-3p
- hsa-miR-202-3p
- hsa-miR-1302
- hsa-miR-545-3p
- hsa-miR-146a-3p
- hsa-miR-573
- hsa-miR-761
- hsa-miR-1180-3p
- hsa-miR-3185
- hsa-miR-127-3p
- hsa-miR-214-3p
- hsa-miR-298
- hsa-miR-891b
- hsa-miR-193b-3p
- hsa-miR-370-3p
- hsa-miR-4291
- hsa-miR-193a-3p
- hsa-miR-500b-5p
- hsa-miR-1825
- hsa-miR-4298
- hsa-miR-105-3p
- hsa-miR-4289
- hsa-miR-1256
- hsa-miR-4279
- hsa-miR-877-3p
- hsa-miR-150-3p
- hsa-miR-3130-3p
- hsa-miR-3138
- hsa-miR-500a-3p
- hsa-miR-892b
- hsa-miR-379-3p
- hsa-miR-650
- hsa-miR-659-3p
- hsa-miR-744-3p
- hsa-miR-922
- hsa-miR-27b-3p
- hsa-miR-3116
- hsa-miR-3157-5p
- hsa-miR-362-3p
- hsa-miR-3182
- hsa-miR-629-3p
- hsa-miR-103b
